GTF2B (general transcription factor IIB)
Homo sapiens, ChEA3 tissue library, hematopoietic

Content: genes co-expressed with the factor in samples of this tissue

Co-expressed genes (300):
THBS4, P2RY2, OR51B2, MED26, TPSP2, HNRNPUP1, DUTP1, RP11-727F15.14, ZEB1, RP11-278L15.7, TBCK, AC006326.3, PRIM1, AC007560.1, TRAJ11, RANP5, EEFSEC, MEIKIN, TRAV16, MGMT, ANXA2P3, ENPP7P6, RP4-799G3.1, TMEM256P2, TRBV7-9,
RP11-270L13.1, KRT86, RPL5P2, CYP2F1, YOD1, RP11-334A14.2, CMTM4, PPP4R1, CLC, PGGT1BP1, RP11-259G18.1, EIF4E2P2, AXIN2, RP11-889L3.1, NSD3, CEACAMP3, PLAAT5, RP11-106J23.1, EIF4EP1, MORF4L2P1, GSTP1P1, WFIKKN1, RP3-453I5.2, HMGN1P37, PLGRKT,
MAGOHB, FBXL16, PTGES3P4, CTC-575C13.4, RP11-288H12.3, C8orf89, TTLL1, KCTD9P3, TRBJ2-3, RP11-395M19.1, ELK2BP, MCM5, RPL6P7, ICOS, MTG2, TIMMDC1, CTD-2583A14.1, CCNB1IP1P2, RP11-552J9.6, PRDX2P2, RCBTB2, FIBP, CCM2, RP11-564A8.8, NECAP2,
ZNF256, POPDC2, CBL, BEST4, DCAF6, RP11-59H7.1, AURKAP1, LRR1, DPRXP4, LDHAP2, HNRNPA1P28, PSMC1P7, RP11-572F4.1, CTC-412M14.5, PCMT1, RP11-234A1.1, IFI35, AC073135.7, SEPTIN14P13, SEPTIN14P3, SEPT14P9, POLD2P1, IL17A, RPS12P28, MTND2P24,
BCL11B, RP11-446E9.1, SLC1A4, RABGEF1, ARRDC3, PSMC1P9, MED30, TMEM52, RPL3P5, CA8, RP1-144F13.4, RP11-193H5.2, PSMC1P4, LY96, CCDC33, VDAC1P11, FAM187B2P, TTC32, STRC, FAM171B, PJA1, UROD, RP11-17G11.1, CTD-2410N18.1, SNIP1,
RP3-355L5.3, RP11-885L14.1, ANXA2P1, ZNF273, PDZD11, PPM1H, PRDX6, NID2, CXorf65, ACTL6A, EEF1B2P3, TADA1, RP4-630C24.1, JAK3, OR5BC1P, RPL17P46, RP11-367J7.4, RP11-268I9.1, RP11-15E18.5, ZNF8, MARCHF7, BBX, RP11-318K12.3, TCF7L2, AL355480.4,
MPZL3, RANP1, NMRK2, RP11-360D2.2, KLF10, COPS4, CDKAL1, B9D2, IL7R, AC006539.6, B3GNT7, CKS1BP5, C1QTNF2, RP3-343K2.4, PROSER2, ERI3, MIS12, ATP5IF1, BLZF2P, RP11-791G16.4, UGT1A6, CCRL2, MTND5P33, ACTR3BP5, FAM231D,
CCDC71, SAP18P2, KBTBD3, RPL23AP52, POMK, AK4P6, FSD1L, AC068134.10, RPS7P4, RPL35P4, SYNJ1, TAF2, NPM1P22, CTNNBL1, CTB-60B18.23, CRYBG2, TMEM267, RP11-195B21.3, TC2N, RRP15, DBIL5P, CYLD, NUTF2P5, RP11-1006G14.3, NF1P7,
NSDHL, RP11-631M6.2, HSPE1P7, RP11-232L2.1, ARFGAP3, RP11-207F8.1, GSTP1, CPSF4L, RP13-235E23.1, PSMB4, CTD-2139B15.1, KIF4CP, LSM12, RPS4XP7, RPS7P11, OCIAD2, SEPTIN7P9, NDUFV2P1, FYTTD1, FAM153A, SRP14, TUBBP1, TOMM22, LANCL3, MORF4L2,
AL590762.11, TAAR6, CLBA1, SLC26A3, TRAPPC2B, PATE1, LARP1P1, OR7E96P, SCOCP1, AC005779.2, CFTR, RNF14, DNAJC12, RPS7P14, RP11-335G20.7, RPAP1, FANCD2, MTND6P21, VDAC1P6, SKP1, YRDCP2, SNRPC, BTBD10, SUCLG1, BTBD8,
CCT7P2, GON7, ZNF726, RBBP8P1, SKA2, AC007969.5, PCK1, IFITM2, MPC1, TIMM21, RP11-549B18.3, MROH8, CDC7, RP11-428P16.3, EIF4E2, RAE1, MAGED4, PDIK1L, SP140L, ATP5MC1, CYP2C8, AC113618.2, MYH3, TIMM10, RFX2,
SFPQP1, PYDC1, RP4-706A16.3, RAB33A, POLR2I, CGB1, RPL35AP15, RGS22, PSMG3, TMPRSS13, RP11-54O7.10, LSM1, PHB1P12, TIMM8B, BNIP3P17, RP11-58K22.2, RP11-841C19.1, CAPZA1, NDST4, RP11-153M3.1, NPM1P18, FAM76A, DTNBP1, COX7A2P1, PDSS1
